# neuromast primordium migration

Organism: Danio rerio
Source: ZFIN single-gene phenotypes, by affected structure or process
Aspect: biological process

The migration of a cluster of a relatively undifferentiated cell originating at specific cephalic placodes and depositing proneuromasts along a developing lateral line, from which the neuromasts will develop.

Genes whose perturbation gives this phenotype (7):
- hmx3a (H6 family homeobox 3a): (disrupted) hmx3a<su3/su3> ZDB-PUB-201021-11; (disrupted) hmx3a<su43Tg/su43Tg> ZDB-PUB-201021-11
- gata4 (GATA binding protein 4): (delayed) zf106Tg + MO1-gata4 ZDB-PUB-121019-9; (process quality) zf106Tg + MO1-gata4 ZDB-PUB-121019-9
- cxcr4b (C-X-C motif chemokine receptor 4b): (arrested) cxcr4b<t26035/t26035> ZDB-PUB-160109-5; (delayed) WT + MO6-cxcr4b ZDB-PUB-080701-1
- cxcl12a (C-X-C motif chemokine ligand 12a): (arrested) cxcl12a<t30516/t30516> ZDB-PUB-160109-5; (delayed) WT + MO2-cxcl12a ZDB-PUB-080701-1
- sulf1 (sulfatase 1): (process quality) zf106Tg + MO2-sulf1 ZDB-PUB-130422-14
- anos1a (anosmin 1a): (delayed) WT + MO2-anos1a ZDB-PUB-080701-1; (delayed) zf106Tg + MO2-anos1a ZDB-PUB-080701-1; (delayed) kca66Tg + MO2-anos1a ZDB-PUB-080701-1
- mcf2lb (mcf.2 cell line derived transforming sequence-like b): (decreased process quality) mcf2lb<nl25/nl25>; zf106Tg/zf106Tg ZDB-PUB-240103-24; (decreased process quality) mcf2lb<nl26/nl26>; zf106Tg/zf106Tg ZDB-PUB-240103-24

Further genes annotated to more specific terms (26):
- ackr3a (atypical chemokine receptor 3a)
- ackr3b (atypical chemokine receptor 3b)
- apc (APC regulator of WNT signaling pathway)
- cdh4 (cadherin 4, type 1, R-cadherin (retinal))
- esr1 (estrogen receptor 1)
- ext2 (exostosin glycosyltransferase 2)
- fbxo5 (F-box protein 5)
- gnb1a (G protein subunit beta 1a)
- gpc4 (glypican 4)
- hoxb8a (homeobox B8a)
- il17rd (interleukin 17 receptor D)
- itchb (itchy E3 ubiquitin protein ligase b)
- kremen1 (kringle containing transmembrane protein 1)
- lef1 (lymphoid enhancer binding factor 1)
- mib1 (MIB E3 ubiquitin protein ligase 1)
- ngfrb (nerve growth factor receptor b)
- ntrk2b (neurotrophic tyrosine kinase, receptor, type 2b)
- prnprs3 (prion protein, related sequence 3)
- prpf4 (pre-mRNA splicing tri-snRNP complex factor PRPF4)
- rspo3 (R-spondin 3)
- sema3d (sema domain, immunoglobulin domain (Ig), short basic domain, secreted, (semaphorin) 3D)
- sh3pxd2aa (SH3 and PX domains 2Aa)
- src (SRC proto-oncogene, non-receptor tyrosine kinase)
- tgfb1a (transforming growth factor, beta 1a)
- tmie (transmembrane inner ear)
- tnfrsf19 (tumor necrosis factor receptor superfamily, member 19)

Identifier: GO:0048883
Synonyms: lateral line primordium migration
Parent terms: is a cell migration; part of lateral line development
Child terms with annotated genes: posterior lateral line neuromast primordium migration (28)
